negative regulation of muscle cell differentiation
Gallus gallus, Gene Ontology annotations

Any process that stops, prevents, or reduces the frequency, rate or extent of muscle cell differentiation.

Identifier: GO:0051148
Synonyms: down regulation of muscle cell differentiation; down-regulation of muscle cell differentiation; downregulation of muscle cell differentiation
Parent terms: is a negative regulation of cell differentiation; is a regulation of muscle cell differentiation
Regulates: negatively regulates muscle cell differentiation
Child terms with annotated genes: negative regulation of smooth muscle cell differentiation (11); negative regulation of striated muscle cell differentiation (10)
Aspect: biological process
Evidence codes: IEA electronic annotation; ISS sequence or structural similarity

Genes annotated directly (3):
- ID2 (inhibitor of DNA binding 2, HLH protein): involved in, IEA
- IGF2 (insulin like growth factor 2): involved in, IEA; ISS
- PTBP1 (polypyrimidine tract binding protein 1): involved in, IEA

Further genes annotated to more specific terms (21):
- BHLHA15 (basic helix-loop-helix family member a15)
- BHLHE41 (basic helix-loop-helix family member e41)
- BMP2 (bone morphogenetic protein 2)
- CCN3 (cellular communication network factor 3)
- DLL1 (delta like canonical Notch ligand 1)
- DNMT1 (DNA methyltransferase 1)
- EREG (epiregulin)
- FOXO4 (forkhead box O4)
- FRS2 (fibroblast growth factor receptor substrate 2)
- FZD7 (frizzled class receptor 7)
- HEY1 (hes related family bHLH transcription factor with YRPW motif 1)
- NFATC1 (nuclear factor of activated T-cells 1)
- NFATC2 (nuclear factor of activated T-cells 2)
- NFATC3 (nuclear factor of activated T-cells 3)
- NKX2-5 (NK2 homeobox 5)
- NOG (noggin)
- NOTCH1 (notch 1)
- PDCD4 (programmed cell death 4)
- RBPMS2 (RNA binding protein, mRNA processing factor 2)
- SHH (sonic hedgehog)
- SOX6 (SRY-box 6)
